PMC9528698-NIHMS1835045-supplement-Supp Table 28 1.xlsx-TTN control-Gene TTN
Homo sapiens, Enrichr library Rummagene kinases

Study: PMC9528698
Set type: gene sets mined from supplementary tables of open-access papers
Resource: https://rummagene.com/

Genes (30):
- PRPF19 (pre-mRNA processing factor 19)
- AFF3 (ALF transcription elongation factor 3)
- BACH2 (BACH transcriptional regulator 2)
- BICC1 (BicC family RNA binding protein 1)
- SCN7A (sodium voltage-gated channel alpha subunit 7)
- PRRG4 (proline rich and Gla domain 4)
- TMEM191B (transmembrane protein 191B)
- TMEM191C (transmembrane protein 191C)
- PLD5 (phospholipase D family member 5)
- MYL2 (myosin light chain 2)
- ATL1 (atlastin GTPase 1)
- PHLDA1 (pleckstrin homology like domain family A member 1)
- NPPB (natriuretic peptide B)
- ACTA1 (actin alpha 1, skeletal muscle)
- PPP1CB (protein phosphatase 1 catalytic subunit beta)
- IL1RAPL2 (interleukin 1 receptor accessory protein like 2)
- ATP10A (ATPase phospholipid transporting 10A (putative))
- CAPG (capping actin protein, gelsolin like)
- MYBL2 (MYB proto-oncogene like 2)
- ZFAND5 (zinc finger AN1-type containing 5)
- FBXO32 (F-box protein 32)
- MB (myoglobin)
- FKBP5 (FKBP prolyl isomerase 5)
- XYLT1 (xylosyltransferase 1)
- SERPINE1 (serpin family E member 1)
- CARMIL1 (capping protein regulator and myosin 1 linker 1)
- NPPA (natriuretic peptide A)
- PTGDR2 (prostaglandin D2 receptor 2)
- TIPARP (TCDD inducible poly(ADP-ribose) polymerase)
- ARL4A (ARF like GTPase 4A)
